Organism: Xenopus tropicalis
Source: Alliance of Genome Resources disease annotations
Evidence codes: IEA electronic annotation

Associated genes (3):
- mmachc (metabolism of cobalamin associated C): implicated via orthology, IEA based on MMACHC (Hsa), Mmachc (Mmu), mmachc (Dre)
- prdx1 (peroxiredoxin 1): implicated via orthology, IEA based on PRDX1 (Hsa)
- thap11 (THAP domain containing 11): implicated via orthology, IEA based on Thap11 (Mmu)

Disease: methylmalonic aciduria and homocystinuria type cblC
A methylmalonic acidemia that has material basis in deficiency in synthesis of both AdoCbl and MeCbl (cblC) and is characterized by decreased levels of the coenzymes adenosylcobalamin (AdoCbl) and methylcobalamin (MeCbl), which results in decreased activity of the respective enzymes methylmalonyl-CoA mutase.
Identifier: DOID:0050715
Synonyms: cobalamin C deficiency; COBALAMIN C DISEASE; cobalamin-C methylmalonic acidemia and homocystinuria; MAHCC; methylmalonic acidemia and homocystinuria, cblC type; methylmalonic aciduria and homocystinuria, vitamin B12-responsive
Parent terms: is a vitamin B12 deficiency; is a digenic disease; is a Methylmalonic Aciduria and Homocystinuria
